# gamma-tubulin binding

Organism: Drosophila melanogaster
Source: Gene Ontology annotations
Aspect: molecular function
Evidence codes: IBA biological aspect of ancestor; IDA direct assay; IEA electronic annotation

Binding to the microtubule constituent protein gamma-tubulin.

Genes annotated directly (11):
- Blos2 (Biogenesis of lysosome-related organelles complex 1, subunit 2): enables, IBA
- Grip128 (Grip128): enables, IDA PMID:12631720; IEA; IBA
- Grip163 (Grip163): enables, IDA PMID:12631720; IEA; IBA
- Grip71 (Grip71): enables, IDA PMID:12631720; IBA
- Grip75 (Grip75): enables, IEA; IBA
- Grip84 (Gamma-tubulin ring protein 84): enables, IDA PMID:12631720; IEA; IBA
- Grip91 (Gamma-tubulin ring protein 91): enables, IDA PMID:12631720; IEA; IBA
- Mzt1 (Mitotic spindle organizing protein 1): enables, IDA PMID:29983314
- t-Grip128 (testis-specific gamma-tubulin ring protein 128): enables, IDA PMID:34660584; IBA
- t-Grip84 (testis-specific gamma-tubulin ring protein 84): enables, IDA PMID:34660584; IEA; IBA
- t-Grip91 (testis-specific gamma-tubulin ring protein 91): enables, IDA PMID:34660584; IBA

Identifier: GO:0043015
Synonyms: gamma tubulin binding
Parent terms: is a tubulin binding
